PMC6563219 F3
Homo sapiens, Enrichr library PFOCR Pathways 2023

Study: PMC6563219
Set type: genes read from a pathway figure of a published paper
Resource: https://pfocr.wikipathways.org/

Genes (9):
- APC (APC regulator of Wnt signaling pathway)
- CDC42 (cell division cycle 42)
- DCC (DCC netrin 1 receptor)
- FYN (FYN proto-oncogene, Src family tyrosine kinase)
- NCK1 (NCK adaptor protein 1)
- ROBO1 (roundabout guidance receptor 1)
- ROBO2 (roundabout guidance receptor 2)
- SMAD4 (SMAD family member 4)
- SRC (SRC proto-oncogene, non-receptor tyrosine kinase)
